Organism: Candida albicans SC5314
Source: Gene Ontology annotations
Aspect: biological process
Evidence codes: IBA biological aspect of ancestor; IMP mutant phenotype; ISS sequence or structural similarity

Genes annotated directly (2):
- MID1 (Mid1p): acts upstream of or within, IMP PMID:17275302; ISS PMID:17275302 | involved in, IBA
- CCH1 (Cch1p): acts upstream of or within, IMP PMID:17275302; ISS PMID:17275302

Further genes annotated to more specific terms (9):
CAALFM_CR10800CA, FIG1, FLC2, GDT1, PMC1, PMR1, RCH1, VCX1, YVC1

GO term: calcium ion transport
The directed movement of calcium (Ca) ions into, out of or within a cell, or between cells, by means of some agent such as a transporter or pore.
Identifier: GO:0006816
Synonyms: calcium transport
Parent terms: is a metal ion transport
Child terms with annotated genes: Golgi calcium ion transport (1); calcium ion import (6); calcium ion transmembrane transport (9); calcium ion import into cytosol (4)
